NURSA Protein-Protein Interactions
Organism: Homo sapiens
Source: Harmonizome
Protein-protein interactions inferred from membership in complexes

ZBTB2: ZNF639, TARBP1
  zinc finger and BTB domain containing 2.  (NCBI Entrez Gene Database, 57621)
PCYT1A: PCYT1B
  phosphate cytidylyltransferase 1, choline, alpha.  (NCBI Entrez Gene Database, 5130)
CNOT3: CNOT10, GTPBP1, CNOT7
  CCR4-NOT transcription complex, subunit 3.  (NCBI Entrez Gene Database, 4849)
TAOK1: ACTB, ARHGEF12, NAGK, AKAP13, PIGA, FLAD1
  TAO kinase 1.  (NCBI Entrez Gene Database, 57551)
MGA: ITIH2, EIF3C
  MGA, MAX dimerization protein.  (NCBI Entrez Gene Database, 23269)
C12ORF43: KNOP1
  chromosome 12 open reading frame 43.  (NCBI Entrez Gene Database, 64897)
SARS: NFYA, CTSD, FAM124B, SUB1
  seryl-tRNA synthetase. This gene belongs to the class II amino-acyl tRNA family. The encoded enzyme catalyzes the transfer of L-serine to tRNA (Ser) and is related to bacterial and yeast counterparts. Multiple alternatively spliced transcript variants have been described but the biological validity of all variants is unknown. [provided by RefSeq, Jul 2010] (NCBI Entrez Gene Database, 6301)
RCOR1: KDM1A, GSE1, HMG20B, RCOR3
  REST corepressor 1. This gene encodes a protein that is well-conserved, downregulated at birth, and with a specific role in determining neural cell differentiation. The encoded protein binds to the C-terminal domain of REST (repressor element-1 silencing transcription factor). [provided by RefSeq, Aug 2011] (NCBI Entrez Gene Database, 23186)
CDKN2AIP: PTBP2
  CDKN2A interacting protein.  (NCBI Entrez Gene Database, 55602)
CUL4A: DDB1
  cullin 4A. CUL4A is the ubiquitin ligase component of a multimeric complex involved in the degradation of DNA damage-response proteins (Liu et al., 2009 [PubMed 19481525]).[supplied by OMIM, Oct 2009] (NCBI Entrez Gene Database, 8451)
SIN3B: KDM5A, EMSY, PHF12, MORF4L1
  SIN3 transcription regulator family member B.  (NCBI Entrez Gene Database, 23309)
LDB1: SSBP4, SSBP3
  LIM domain binding 1.  (NCBI Entrez Gene Database, 8861)
PPP3CA: CALM1, SYNE1, PPP3R1, RCAN1
  protein phosphatase 3, catalytic subunit, alpha isozyme.  (NCBI Entrez Gene Database, 5530)
PIK3C3: PIK3R4, BECN1, UVRAG, RUBCN
  phosphatidylinositol 3-kinase, catalytic subunit type 3.  (NCBI Entrez Gene Database, 5289)
RPA1: RPA3, RPA2
  replication protein A1, 70kDa.  (NCBI Entrez Gene Database, 6117)
THOC1: THOC6, THOC3
  THO complex 1. HPR1 is part of the TREX (transcription/export) complex, which includes TEX1 (MIM 606929), THO2 (MIM 300395), ALY (MIM 604171), and UAP56 (MIM 142560).[supplied by OMIM, Nov 2010] (NCBI Entrez Gene Database, 9984)
SETD1A: NEB
  SET domain containing 1A. The protein encoded by this gene is a component of a histone methyltransferase (HMT) complex that produces mono-, di-, and trimethylated histone H3 at Lys4. The protein contains SET domains, a RNA recognition motif domain and is a member of the class V-like SAM-binding methyltransferase superfamily. [provided by RefSeq, Jan 2015] (NCBI Entrez Gene Database, 9739)
PGAP1: CBR1
  post-GPI attachment to proteins 1. PGAP1 catalyzes the inositol deacylation of glycosylphosphatidylinositol (GPI) at an early step in GPI biosynthesis. Inositol deacylation is essential for the generation of mature GPI capable of attachment to proteins (Tanaka et al., 2004 [PubMed 14734546]).[supplied by OMIM, Mar 2008] (NCBI Entrez Gene Database, 80055)
RLF: GOLGB1, ACTB, CA9, STK17A, TUBB2B
  rearranged L-myc fusion.  (NCBI Entrez Gene Database, 6018)
PPP6C: PPP6R3, ANKRD28, PPP6R2, ANKRD52, PPP6R1
  protein phosphatase 6, catalytic subunit. This gene encodes the catalytic subunit of protein phosphatase, a component of a signaling pathway regulating cell cycle progression. Splice variants encoding different protein isoforms exist. The pseudogene of this gene is located on chromosome X. [provided by RefSeq, Jul 2008] (NCBI Entrez Gene Database, 5537)
MOCOS: ARCN1, CUTA, TYW3, POLL
  molybdenum cofactor sulfurase. MOCOS sulfurates the molybdenum cofactor of xanthine dehydrogenase (XDH; MIM 607633) and aldehyde oxidase (AOX1; MIM 602841), which is required for their enzymatic activities (Ichida et al., 2001 [PubMed 11302742]).[supplied by OMIM, Feb 2010] (NCBI Entrez Gene Database, 55034)
ISX: ITPKB, NCBP1, NCBP2, FIZ1
  intestine-specific homeobox. Homeobox genes encode DNA-binding proteins, many of which are thought to be involved in early embryonic development. Homeobox genes encode a DNA-binding domain of 60 to 63 amino acids referred to as the homeodomain. This gene is a member of the RAXLX homeobox gene family. [provided by RefSeq, Jul 2008] (NCBI Entrez Gene Database, 91464)
NFRKB: INO80E, ACTR5
  nuclear factor related to kappaB binding protein.  (NCBI Entrez Gene Database, 4798)
PWP2: WDR36
  PWP2 periodic tryptophan protein homolog (yeast).  (NCBI Entrez Gene Database, 5822)
MIOS: SHMT1
  missing oocyte, meiosis regulator, homolog (Drosophila).  (NCBI Entrez Gene Database, 54468)
PHB2: ATP5F1B
  prohibitin 2.  (NCBI Entrez Gene Database, 11331)
RPA2: RPA1, RPA3
  replication protein A2, 32kDa.  (NCBI Entrez Gene Database, 6118)
KLC2: KIF5B, KIF5A, KLC1
  kinesin light chain 2. Kinesin is a molecular motor that generates ATP-dependent movement of vesicles and organelles along microtubules. Kinesin consists of 2 light chains, such as KLC2, and 2 heavy chains (see KIF5B; MIM 602809) in a 1:1 stoichiometric ratio (Rahman et al., 1998 [PubMed 9624122]).[supplied by OMIM, Mar 2008] (NCBI Entrez Gene Database, 64837)
RICTOR: MAPKAP1
  RPTOR independent companion of MTOR, complex 2. RICTOR and MTOR (FRAP1; MIM 601231) are components of a protein complex that integrates nutrient- and growth factor-derived signals to regulate cell growth (Sarbassov et al., 2004 [PubMed 15268862]).[supplied by OMIM, Mar 2008] (NCBI Entrez Gene Database, 253260)
FIS1: PABPC1, ZBTB21
  fission 1 (mitochondrial outer membrane) homolog (S. cerevisiae). The balance between fission and fusion regulates the morphology of mitochondria. TTC11 is a component of a mitochondrial complex that promotes mitochondrial fission (James et al., 2003 [PubMed 12783892]).[supplied by OMIM, Mar 2008] (NCBI Entrez Gene Database, 51024)
